Organism: Homo sapiens
Source: miEAA, miRPathDB GO Biological process mature

microRNAs (5):
hsa-miR-4260, hsa-miR-21-5p, hsa-miR-4710, hsa-miR-206, hsa-miR-451a

microRNA set: regulation of transmembrane transporter activity
